GO term: negative regulation of synaptic vesicle exocytosis
Species: Canis lupus familiaris
Database: Gene Ontology annotations
Description: Any process that stops, prevents or reduces the frequency, rate or extent of synaptic vesicle exocytosis.
Identifier: GO:2000301
Parent terms: is a negative regulation of regulated secretory pathway; is a regulation of synaptic vesicle exocytosis
Regulates: negatively regulates synaptic vesicle exocytosis
Aspect: biological process
Evidence codes: IBA biological aspect of ancestor

Genes annotated directly (1):
- RAP1A (RAP1A, member of RAS oncogene family): involved in, IBA
